# lymph vessel development

Organism: Homo sapiens
Source: Harmonizome dataset GO Biological Process Annotations 2015
Set type: biological process

The process whose specific outcome is the progression of a lymph vessel over time, from its formation to the mature structure. (Gene Ontology, GO_0001945)

Genes (8):
EFNB2 FLT4 FOXC1 HEG1 KDR SYK TBX1 TMEM204

Link: http://amigo.geneontology.org/amigo/term/GO:0001945
